Relations of Homo sapiens B3GNTL1 in curated interaction databases, through Pathway Commons

B3GNTL1 interacts with FTL (BioGRID) [PMID 33961781]; HNRNPL (BioGRID) [PMID 28611215]; IMPDH1 (IntAct/BioGRID) [PMID 28514442, 33961781]; MPP3 (IntAct) [PMID 16169070].